# positive regulation of anoikis

Organism: Macaca mulatta
Source: Gene Ontology annotations
Aspect: biological process
Evidence codes: IBA biological aspect of ancestor; IEA electronic annotation

Any process that activates or increases the frequency, rate or extent of anoikis.

Genes annotated directly (4):
- MYBBP1A (MYB binding protein 1a): involved in, IEA
- BRMS1 (BRMS1 transcriptional repressor and anoikis regulator): involved in, IEA
- SIK1 (salt inducible kinase 1): involved in, IEA
- PTRH2 (peptidyl-tRNA hydrolase 2): involved in, IEA; IBA

Identifier: GO:2000210
Synonyms: positive regulation of detachment induced cell death; positive regulation of suspension induced apoptosis
Parent terms: is a positive regulation of apoptotic process; is a regulation of anoikis
Regulates: positively regulates anoikis
